Organism: Candida parapsilosis CDC317
Source: Gene Ontology annotations
Aspect: biological process
Evidence codes: IEA electronic annotation

Genes annotated directly: acts upstream of or within, IEA (18):
- CPAR2_109360 (DNA-directed RNA polymerase II subunit RPB2)
- CPAR2_201310 (DNA-directed RNA polymerase core subunit)
- CPAR2_204530 (TFIIH/NER complex subunit)
- CPAR2_206330 (TATA-binding protein-associated factor TAF7)
- CPAR2_207040 (TFIIH complex serine/threonine-protein kinase subunit)
- CPAR2_214110 (TFIIH/NER complex subunit)
- CPAR2_302190 (TFIIH/NER complex subunit)
- CPAR2_401530 (DNA-directed RNA polymerase core subunit)
- CPAR2_403970 (transcription factor TFIIE subunit)
- CPAR2_805660 (uncharacterized protein)
- MED19 (Med19p)
- MED8 (Med8p)
- RPB11 (DNA-directed RNA polymerase II core subunit)
- RPO21 (DNA-directed RNA polymerase II subunit RPB1)
- SUA71 (transcription factor TFIIB)
- TAF60 (Taf60p)
- TBP1 (TATA-binding protein)
- TFA1 (transcription factor TFIIE subunit)

Further genes annotated to more specific terms (2):
CPAR2_108750, GCN5

GO term: transcription initiation at RNA polymerase II promoter
A transcription initiation process that takes place at a RNA polymerase II gene promoter. Messenger RNAs (mRNA) genes, as well as some non-coding RNAs, are transcribed by RNA polymerase II.
Identifier: GO:0006367
Synonyms: transcription initiation from Pol II promoter; transcription initiation from RNA polymerase II promoter
Parent terms: is a DNA-templated transcription initiation; part of transcription by RNA polymerase II
Child terms with annotated genes: transcription initiation-coupled chromatin remodeling (2); RNA polymerase II preinitiation complex assembly (1)
